Organism: Mus musculus
Source: miEAA, GO Annotations indirect mature

microRNAs (54):
- mmu-miR-486a-5p
- mmu-miR-216a-5p
- mmu-miR-335-3p
- mmu-miR-568
- mmu-miR-19a-3p
- mmu-miR-22-3p
- mmu-miR-410-3p
- mmu-miR-205-5p
- mmu-miR-466j
- mmu-miR-365-3p
- mmu-miR-20a-5p
- mmu-miR-152-3p
- mmu-miR-148a-3p
- mmu-miR-18a-5p
- mmu-miR-494-3p
- mmu-miR-21a-5p
- mmu-miR-466f-5p
- mmu-miR-23a-5p
- mmu-miR-344d-3p
- mmu-miR-223-3p
- mmu-miR-26a-5p
- mmu-miR-297a-5p
- mmu-miR-324-3p
- mmu-miR-181a-5p
- mmu-miR-30e-5p
- mmu-miR-3473a
- mmu-miR-466q
- mmu-miR-369-3p
- mmu-miR-374b-5p
- mmu-miR-466h-5p
- mmu-miR-340-5p
- mmu-miR-362-5p
- mmu-miR-301a-3p
- mmu-miR-19b-3p
- mmu-miR-696
- mmu-miR-214-3p
- mmu-miR-124-3p
- mmu-miR-344e-3p
- mmu-miR-499-5p
- mmu-miR-136-5p
- mmu-miR-541-5p
- mmu-miR-7b-5p
- mmu-miR-144-3p
- mmu-miR-17-5p
- mmu-miR-149-5p
- mmu-miR-425-5p
- mmu-miR-34b-5p
- mmu-miR-669m-5p
- mmu-miR-26b-5p
- mmu-miR-217-5p
- mmu-miR-669f-3p
- mmu-miR-466m-5p
- mmu-miR-132-3p
- mmu-miR-687

microRNA set: negative regulation of dendrite extension (GO:1903860)
